Set: GOBP_RESPONSE_TO_PROGESTERONE
Species: Homo sapiens
Database: MSigDB 2026.2.Hs, GO biological process
Description: response to progesterone
Exact source: GO:0032570

Members (31):
- SREBF1 (sterol regulatory element binding transcription factor 1)
- ABHD2 (abhydrolase domain containing 2, acylglycerol lipase)
- TSPO (translocator protein)
- NKX2-2 (NK2 homeobox 2)
- SOX10 (SRY-box transcription factor 10)
- TRERF1 (transcriptional regulating factor 1)
- PTGER2 (prostaglandin E receptor 2)
- YAP1 (Yes1 associated transcriptional regulator)
- FOSB (FosB proto-oncogene, AP-1 transcription factor subunit)
- TGFB2 (transforming growth factor beta 2)
- DSG1 (desmoglein 1)
- SRC (SRC proto-oncogene, non-receptor tyrosine kinase)
- CD38 (CD38 molecule)
- TGFB1 (transforming growth factor beta 1)
- CSN1S1 (casein alpha s1)
- TXNIP (thioredoxin interacting protein)
- TACR1 (tachykinin receptor 1)
- FOS (Fos proto-oncogene, AP-1 transcription factor subunit)
- VPS54 (VPS54 subunit of GARP complex)
- CAV1 (caveolin 1)
- WBP2 (WW domain binding protein 2)
- NR1H3 (nuclear receptor subfamily 1 group H member 3)
- GABRB1 (gamma-aminobutyric acid type A receptor subunit beta1)
- GPI (glucose-6-phosphate isomerase)
- CLDN4 (claudin 4)
- OXT (oxytocin/neurophysin I prepropeptide)
- NCOA1 (nuclear receptor coactivator 1)
- UBE3A (ubiquitin protein ligase E3A)
- THBS1 (thrombospondin 1)
- ACOD1 (aconitate decarboxylase 1)
- TGFB3 (transforming growth factor beta 3)
